Organism: Homo sapiens
Source: miEAA, miRTarBase mature

microRNAs (94):
hsa-miR-106b-5p, hsa-miR-1224-3p, hsa-miR-1276, hsa-miR-1285-3p, hsa-miR-145-3p, hsa-miR-148a-5p, hsa-miR-155-5p, hsa-miR-17-5p, hsa-miR-18a-3p, hsa-miR-1913, hsa-miR-20a-5p, hsa-miR-20b-5p, hsa-miR-212-5p, hsa-miR-216b-3p, hsa-miR-2355-5p, hsa-miR-24-3p, hsa-miR-26a-1-3p, hsa-miR-26a-2-3p, hsa-miR-29a-5p, hsa-miR-3065-5p, hsa-miR-3187-5p, hsa-miR-324-3p, hsa-miR-329-3p, hsa-miR-331-3p, hsa-miR-3529-3p,
hsa-miR-362-3p, hsa-miR-3662, hsa-miR-3663-3p, hsa-miR-3663-5p, hsa-miR-3671, hsa-miR-3679-3p, hsa-miR-371a-5p, hsa-miR-371b-5p, hsa-miR-372-5p, hsa-miR-373-5p, hsa-miR-377-3p, hsa-miR-378a-5p, hsa-miR-378g, hsa-miR-3920, hsa-miR-3942-3p, hsa-miR-3978, hsa-miR-4261, hsa-miR-4272, hsa-miR-4284, hsa-miR-4308, hsa-miR-4314, hsa-miR-4466, hsa-miR-4486, hsa-miR-4640-5p, hsa-miR-4698,
hsa-miR-4726-5p, hsa-miR-4746-3p, hsa-miR-4757-5p, hsa-miR-497-3p, hsa-miR-500a-5p, hsa-miR-5100, hsa-miR-5189-5p, hsa-miR-519d-3p, hsa-miR-548aa, hsa-miR-548ap-3p, hsa-miR-548t-3p, hsa-miR-580-5p, hsa-miR-587, hsa-miR-612, hsa-miR-6131, hsa-miR-616-5p, hsa-miR-622, hsa-miR-629-5p, hsa-miR-6508-3p, hsa-miR-6513-3p, hsa-miR-6731-3p, hsa-miR-6744-3p, hsa-miR-675-5p, hsa-miR-6759-3p, hsa-miR-6776-3p,
hsa-miR-6778-3p, hsa-miR-6793-3p, hsa-miR-6801-3p, hsa-miR-6810-3p, hsa-miR-6813-3p, hsa-miR-6826-3p, hsa-miR-6839-3p, hsa-miR-6860, hsa-miR-6878-3p, hsa-miR-764, hsa-miR-7848-3p, hsa-miR-8063, hsa-miR-8070, hsa-miR-8485, hsa-miR-875-3p, hsa-miR-888-5p, hsa-miR-889-5p, hsa-miR-892c-5p, hsa-miR-93-5p

microRNA set: AAK1
